Gene list: PMC7825356-8844261.f3.docx-182-ZNF562 ZNF562
Species: Homo sapiens
Database: Enrichr library Rummagene transcription factors
Study: PMC7825356
Set type: gene sets mined from supplementary tables of open-access papers
Resource: https://rummagene.com/

Genes (50):
- ANGPTL6 (angiopoietin like 6)
- ANGPTL8 (angiopoietin like 8)
- AP1M2 (adaptor related protein complex 1 subunit mu 2)
- ATG4D (autophagy related 4D cysteine peptidase)
- CARM1 (coactivator associated arginine methyltransferase 1)
- CCDC159 (coiled-coil domain containing 159)
- CDC37 (cell division cycle 37, HSP90 cochaperone)
- CDKN2D (cyclin dependent kinase inhibitor 2D)
- COL5A3 (collagen type V alpha 3 chain)
- DNM2 (dynamin 2)
- DNMT1 (DNA methyltransferase 1)
- DOCK6 (dedicator of cytokinesis 6)
- EIF3G (eukaryotic translation initiation factor 3 subunit G)
- ELAVL3 (ELAV like RNA binding protein 3)
- EPOR (erythropoietin receptor)
- FBXL12 (F-box and leucine rich repeat protein 12)
- ICAM1 (intercellular adhesion molecule 1)
- ICAM4 (intercellular adhesion molecule 4 (Landsteiner-Wiener blood group))
- ICAM5 (intercellular adhesion molecule 5)
- KANK2 (KN motif and ankyrin repeat domains 2)
- KEAP1 (kelch like ECH associated protein 1)
- KRI1 (KRI1 homolog)
- LDLR (low density lipoprotein receptor)
- MRPL4 (mitochondrial ribosomal protein L4)
- ODAD3 (outer dynein arm docking complex subunit 3)
- OLFM2 (olfactomedin 2)
- PDE4A (phosphodiesterase 4A)
- PLPPR2 (phospholipid phosphatase related 2)
- PPAN (peter pan homolog)
- PPAN-P2RY11 (PPAN-P2RY11 readthrough)
- PRKCSH (PRKCSH beta subunit of glucosidase II)
- QTRT1 (queuine tRNA-ribosyltransferase catalytic subunit 1)
- RAB3D (RAB3D, member RAS oncogene family)
- RAVER1 (ribonucleoprotein, PTB binding 1)
- RDH8 (retinol dehydrogenase 8)
- RGL3 (ral guanine nucleotide dissociation stimulator like 3)
- S1PR2 (sphingosine-1-phosphate receptor 2)
- S1PR5 (sphingosine-1-phosphate receptor 5)
- SHFL (shiftless antiviral inhibitor of ribosomal frameshifting)
- SLC44A2 (solute carrier family 44 member 2 (CTL2 blood group))
- SMARCA4 (SWI/SNF related BAF chromatin remodeling complex subunit ATPase 4)
- SPC24 (SPC24 component of NDC80 kinetochore complex)
- SWSAP1 (SWIM-type zinc finger 7 associated protein 1)
- TMED1 (transmembrane p24 trafficking protein 1)
- TMEM205 (transmembrane protein 205)
- TYK2 (tyrosine kinase 2)
- UBL5 (ubiquitin like 5)
- YIPF2 (Yip1 domain family member 2)
- ZGLP1 (zinc finger GATA like protein 1)
- ZNF846 (zinc finger protein 846)
